Hemoglobin E-beta-thalassemia intermedia
Homo sapiens, Orphanet rare diseases and associated genes

Identifier: ORPHA:715125
Parent terms: is a Hemoglobin E-beta-thalassemia syndrome

Associated genes (1):
- HBB (hemoglobin subunit beta): disease-causing germline mutation(s), PMID:21886666
